Organism: Homo sapiens
Source: Harmonizome dataset DrugBank Drug Targets
Set type: drug
Association: protein-drug associations by manual literature curation
Measurement: association by literature curation

Genes (19):
- GABRB3 (gamma-aminobutyric acid type A receptor subunit beta3)
- GABRR3 (gamma-aminobutyric acid type A receptor subunit rho3)
- GABRA6 (gamma-aminobutyric acid type A receptor subunit alpha6)
- GABRB1 (gamma-aminobutyric acid type A receptor subunit beta1)
- GABRG1 (gamma-aminobutyric acid type A receptor subunit gamma1)
- GABRA4 (gamma-aminobutyric acid type A receptor subunit alpha4)
- GABRG2 (gamma-aminobutyric acid type A receptor subunit gamma2)
- GABRR1 (gamma-aminobutyric acid type A receptor subunit rho1)
- GABRD (gamma-aminobutyric acid type A receptor subunit delta)
- GABRA2 (gamma-aminobutyric acid type A receptor subunit alpha2)
- GABRR2 (gamma-aminobutyric acid type A receptor subunit rho2)
- GABRG3 (gamma-aminobutyric acid type A receptor subunit gamma3)
- GABRA3 (gamma-aminobutyric acid type A receptor subunit alpha3)
- GABRP (gamma-aminobutyric acid type A receptor subunit pi)
- GABRB2 (gamma-aminobutyric acid type A receptor subunit beta2)
- GABRQ (gamma-aminobutyric acid type A receptor subunit theta)
- GABRA5 (gamma-aminobutyric acid type A receptor subunit alpha5)
- GABRA1 (gamma-aminobutyric acid type A receptor subunit alpha1)
- GABRE (gamma-aminobutyric acid type A receptor subunit epsilon)

Gene list: Prazepam
Link: http://www.drugbank.ca/drugs/DB01588
